Gene set: Patched
Species: Homo sapiens
Database: Harmonizome dataset InterPro Predicted Protein Domain Annotations
Link: https://www.ebi.ac.uk/interpro/entry/IPR003392
Set type: protein domain
Association: protein-protein domain associations by sequence similarity to domain signatures
Measurement: association by computational motif search

Genes (9):
- NPC1L1 (NPC1 like intracellular cholesterol transporter 1)
- PTCH2 (patched 2)
- PTCHD3 (patched domain containing 3 (gene/pseudogene))
- PTCH1 (patched 1)
- DISP3 (dispatched RND transporter family member 3)
- PTCHD4 (patched domain containing 4)
- PTCHD1 (patched domain containing 1)
- DISP1 (dispatched RND transporter family member 1)
- NPC1 (NPC intracellular cholesterol transporter 1)
